# PRMT5 (protein arginine methyltransferase 5)

Organism: Homo sapiens
Source: GTRD 20.06
Method: at least one ChIP-seq meta-cluster of the factor in the promoter, -1000 to +100 bp from the transcription start site

Bound genes (123):
- ABCA10 (ATP binding cassette subfamily A member 10)
- AC073283.2
- AC079305.1
- AC084346.1
- AC090409.1
- AC099541.1
- AC117383.1
- ADAMTS6 (ADAM metallopeptidase with thrombospondin type 1 motif 6)
- AFAP1 (actin filament associated protein 1)
- AL034376.2
- AL360012.1
- ANKRD1 (ankyrin repeat domain 1)
- AP003555.1
- ARNT2 (aryl hydrocarbon receptor nuclear translocator 2)
- AXL (AXL receptor tyrosine kinase)
- BAP1 (BRCA1 associated deubiquitinase 1)
- C12orf57 (chromosome 12 open reading frame 57)
- CCN2 (cellular communication network factor 2)
- CCNB2P1 (cyclin B2 pseudogene 1)
- CD68 (CD68 molecule)
- CFLAR (CASP8 and FADD like apoptosis regulator)
- CLDN2 (claudin 2)
- CLDN6 (claudin 6)
- DAAM1 (dishevelled associated activator of morphogenesis 1)
- DDAH2 (DDAH family member 2, ADMA-independent)
- DDIT4-AS1 (DDIT4 antisense RNA 1)
- EHD1 (EH domain containing 1)
- ENSG00000181222
- ENSG00000186854
- ENSG00000224727
- ENSG00000233117
- ENSG00000233396
- ENSG00000233858
- ENSG00000236751
- ENSG00000239332
- ENSG00000251003
- ENSG00000253330
- ENSG00000258082
- ENSG00000259003
- ENSG00000263682
- ENSG00000267446
- ENSG00000272273
- ENSG00000274500
- ENSG00000280893
- EPHA2 (EPH receptor A2)
- ESYT1 (extended synaptotagmin 1)
- FAM186A (family with sequence similarity 186 member A)
- FEZ2 (fasciculation and elongation protein zeta 2)
- FLOT1 (flotillin 1)
- FOXK2 (forkhead box K2)
- FRMD6 (FERM domain containing 6)
- GABARAP (GABA type A receptor-associated protein)
- GARNL3 (GTPase activating Rap/RanGAP domain like 3)
- H2AC11 (H2A clustered histone 11)
- H2AC12 (H2A clustered histone 12)
- H4C3 (H4 clustered histone 3)
- H4C8 (H4 clustered histone 8)
- HCG20 (HLA complex group 20)
- HIVEP3 (HIVEP zinc finger 3)
- HNRNPUL1 (heterogeneous nuclear ribonucleoprotein U like 1)
- KLF6 (KLF transcription factor 6)
- KMT5C (lysine methyltransferase 5C)
- KRT80 (keratin 80)
- KRTAP2-4 (keratin associated protein 2-4)
- LINC01776 (long independently transcribed non-coding RNA 1776)
- LINC01910 (long independently transcribed non-coding RNA 1910)
- LINC02098 (long independently transcribed non-coding RNA 2098)
- LINC02709 (long independently transcribed non-coding RNA 2709)
- LINC02742 (long independently transcribed non-coding RNA 2742)
- LOC105371773 (uncharacterized LOC105371773)
- LOC124904154 (uncharacterized LOC124904154)
- LRRC2-AS1 (LRRC2 antisense RNA 1)
- MICAL2 (microtubule associated monooxygenase, calponin and LIM domain containing 2)
- MIR3193 (microRNA 3193)
- NCOR1 (nuclear receptor corepressor 1)
- NFE2L2 (NFE2 like bZIP transcription factor 2)
- NOL4L (nucleolar protein 4 like)
- NRAS (NRAS proto-oncogene, GTPase)
- NREP (neuronal regeneration related protein)
- NRP1 (neuropilin 1)
- NXN (nucleoredoxin)
- PDZPH1P (PDZ and pleckstrin homology domains 1, pseudogene)
- PGK1 (phosphoglycerate kinase 1)
- PHF1 (PHD finger protein 1)
- PLAAT5 (phospholipase A and acyltransferase 5)
- POLA2 (DNA polymerase alpha 2, accessory subunit)
- POLDIP3 (DNA polymerase delta interacting protein 3)
- POLR2B (RNA polymerase II subunit B)
- PRCP (prolylcarboxypeptidase)
- PRKCH (protein kinase C eta)
- PRR5L (proline rich 5 like)
- PRRT2 (proline rich transmembrane protein 2)
- PSD3-AS1 (PSD3 antisense RNA 1)
- RGL2 (ral guanine nucleotide dissociation stimulator like 2)
- RIN1 (Ras and Rab interactor 1)
- RN7SKP192 (RN7SK pseudogene 192)
- RND3 (Rho family GTPase 3)
- RNU11 (RNA, U11 small nuclear)
- RNU12 (RNA, U12 small nuclear)
- RNU5E-6P (RNA, U5E small nuclear 6, pseudogene)
- RNU6-1 (RNA, U6 small nuclear 1)
- RNU7-1 (RNA, U7 small nuclear 1)
- RNVU1-27 (RNA, variant U1 small nuclear 27)
- SCN5A (sodium voltage-gated channel alpha subunit 5)
- SDCCAG8 (SHH signaling and ciliogenesis regulator SDCCAG8)
- SH3BP4 (SH3 domain binding protein 4)
- SIN3B (SIN3 transcription regulator family member B)
- SIX3-AS1 (SIX3 antisense RNA 1)
- SLC12A8 (solute carrier family 12 member 8)
- SPINK4 (serine peptidase inhibitor Kazal type 4)
- SQSTM1 (sequestosome 1)
- TAGLN2 (transgelin 2)
- TBL1X (transducin beta like 1 X-linked)
- THADA (THADA armadillo repeat containing)
- TNIP1 (TNFAIP3 interacting protein 1)
- TPST2 (tyrosylprotein sulfotransferase 2)
- TRBV12-2 (T cell receptor beta variable 12-2 (pseudogene))
- UCKL1 (uridine-cytidine kinase 1 like 1)
- UTRN (utrophin)
- Z93241.1
- ZBTB38 (zinc finger and BTB domain containing 38)
- ZBTB4 (zinc finger and BTB domain containing 4)
- ZC3H10 (zinc finger CCCH-type containing 10)
